GO0007612 learning
Homo sapiens, miEAA, miRWalk GO mature

microRNAs (39):
hsa-let-7d, hsa-miR-101-3p, hsa-miR-103a-3p, hsa-miR-106a-5p, hsa-miR-10a-5p, hsa-miR-10b-5p, hsa-miR-125b-5p, hsa-miR-1260b, hsa-miR-128-3p, hsa-miR-1301-3p, hsa-miR-146b-5p, hsa-miR-149-5p, hsa-miR-155-5p, hsa-miR-15a-5p, hsa-miR-15b-5p, hsa-miR-16-5p, hsa-miR-192-5p, hsa-miR-196a-5p, hsa-miR-197-3p, hsa-miR-200c-3p, hsa-miR-215-5p, hsa-miR-26b-5p, hsa-miR-29c-3p, hsa-miR-30a-5p, hsa-miR-32-5p,
hsa-miR-320a-3p, hsa-miR-320c, hsa-miR-335-5p, hsa-miR-342-3p, hsa-miR-34a-5p, hsa-miR-375-3p, hsa-miR-378a-5p, hsa-miR-590-3p, hsa-miR-615-3p, hsa-miR-744-5p, hsa-miR-877-5p, hsa-miR-92a-3p, hsa-miR-93-3p, hsa-miR-93-5p
